Organism: Homo sapiens
Source: miEAA, miRWalk GO mature

microRNAs (19):
hsa-miR-375-3p, hsa-miR-193b-3p, hsa-miR-155-5p, hsa-miR-877-3p, hsa-miR-124-3p, hsa-miR-15a-5p, hsa-miR-3615, hsa-miR-330-5p, hsa-miR-221-3p, hsa-miR-222-3p, hsa-miR-18a-3p, hsa-miR-16-5p, hsa-miR-1-3p, hsa-miR-610, hsa-miR-335-5p, hsa-miR-615-3p, hsa-miR-149-5p, hsa-miR-21-5p, hsa-miR-186-5p

microRNA set: GO0005522 profilin binding
